microRNA set: RDX
Species: Homo sapiens
Database: miEAA, miRTarBase mature

microRNAs (48):
hsa-miR-6795-3p, hsa-miR-1251-3p, hsa-let-7d-5p, hsa-miR-4433b-5p, hsa-miR-4768-5p, hsa-miR-1294, hsa-miR-4691-3p, hsa-miR-202-3p, hsa-let-7c-5p, hsa-miR-6833-3p, hsa-miR-921, hsa-miR-6895-3p, hsa-miR-8485, hsa-let-7e-5p, hsa-miR-6887-3p, hsa-miR-6758-3p, hsa-miR-5683, hsa-miR-3157-5p, hsa-miR-196a-5p, hsa-miR-362-3p, hsa-miR-7110-3p, hsa-miR-4500, hsa-miR-6073, hsa-miR-3941, hsa-miR-31-5p,
hsa-miR-1244, hsa-let-7f-5p, hsa-miR-4797-5p, hsa-let-7g-5p, hsa-miR-3174, hsa-miR-4646-3p, hsa-miR-603, hsa-miR-3934-3p, hsa-miR-7852-3p, hsa-miR-6826-3p, hsa-let-7a-5p, hsa-let-7b-5p, hsa-miR-6817-3p, hsa-miR-409-3p, hsa-miR-6873-3p, hsa-miR-4458, hsa-miR-331-3p, hsa-let-7i-5p, hsa-miR-196b-5p, hsa-miR-329-3p, hsa-miR-98-5p, hsa-miR-1178-3p, hsa-miR-6755-3p
